Organism: Aspergillus nidulans FGSC A4
Source: Gene Ontology annotations
Aspect: molecular function
Evidence codes: IEA electronic annotation

Genes annotated directly (1):
- ANIA_06993: enables, IEA

GO term: xanthine phosphoribosyltransferase activity
Catalysis of the reaction: diphosphate + XMP = 5-phospho-alpha-D-ribose 1-diphosphate + xanthine.
Identifier: GO:0000310
Synonyms: xanthine-guanine phosphoribosyltransferase activity
Parent terms: is a purine phosphoribosyltransferase activity
